Organism: Homo sapiens
Source: ChEA3 tissue library, endocrine glands
Content: genes co-expressed with the factor in samples of this tissue

Co-expressed genes (300):
HS3ST3B1, NANOS3, RP11-288K12.1, KCNV2, CNOT2, C1orf52, EXOSC9, FAABTP, TMTC3, GOLT1B, SLF1, ZNF280C, EFNA5, RPS4XP19, FZD7, FLVCR1, GRIA4, TAS1R1, WDR43, TRMT10A, CNKSR2, LTV1, CDH15, BMPR1B, SPATA31E1,
LMOD3, PLPPR5, UTP23, AC007163.1, FBXO45, TRIM59, IL10, AC110615.1, RP11-5N19.3, ARID5B, RP1-34L19.1, RFX8, NAA30, CDH19, RPL7P25, PCDHGA10, FRG1, AC011406.2, CPEB1, RP11-157G21.2, BCAS2, RPL31P2, CAMK4, AURKB, RP13-1056D16.2,
ZNF530, SEPTIN7P1, RP11-1378G18.1, PURG, TBX6, RBM7, RP11-115A14.1, RHOBTB3, SP9, CCDC144CP, NRG4, SINHCAFP3, UBXN2A, TMEM256P1, RP11-667F9.1, BACH2, LDHAL6CP, HTATSF1P1, DCAF4L2, FAM90A17, BICC1, BUB1, NDUFAF4, SOWAHC, SLC32A1,
AL590235.1, AGPAT4, GOLGA8EP, HNF4A, HSPA13, NAALAD2, TECRP2, OR2L8, CTD-3148I10.9, MYLKP1, KRTAP10-7, NHSL1, RP11-356C4.6, OR2J4P, RIGI, NOCT, THUMPD1P1, EIF5A2, RP11-89B16.2, PRDM9, CELF4, CAPN14, RP11-592N21.1, CTC-360J11.4, ZNF385D,
GMFB, ANP32BP3, STAG3L2, VENTX, KARS1P1, PYDC1, SLC6A19, CTB-96E2.2, TSBP1, RP11-216N14.5, RP11-102M11.1, RP11-43P5.1, DNAJB5P1, AIFM1P1, MRPL50, TWIST1, B3GAT2, KRT18P39, AC069282.6, SLC22A14, ZNF286A, RP11-290L7.5, CICP22, CICP8, DUSP10,
BAG4, CTD-3236F5.1, PDLIM1P3, AC010522.1, SLC10A1, ZBTB8A, CHIC2, CHRNA2, RBFOX3, SRY, NPAP1P6, RFC4, EEF1E1-BLOC1S5, OR7E105P, RP11-126O22.11, IL13, TBPL1, OR4A16, SPACA1, HMX2, OR11K2P, ADORA2BP1, TTC39DP, GAGE12C, GAGE12D,
SMPD4P2, RFPL4AP1, MAGEA11, MED30, CALHM3, MTND1P20, SLC25A14, SSU72P6, DNM1P49, LAMB4, RP11-716A19.3, SSU72L5, CEACAM18, RBM8B, RP11-219G17.6, RP11-163O19.11, RABIF, CICP23, RP11-1060J15.5, UCMA, G6PC1, AC006509.4, TMEM41B, LINC03042, PRR30,
TPT1P11, CACNG2, TTC17, DNAJC27, KRT74, DNAH3, NDUFB5, SSU72L4, OR2M5, SEPTIN12, EOMES, LYPD4, POM121L12, USP27X, SPRR3, RP11-113I24.1, RP11-708L7.9, RP11-152F13.13, CICP11, CTD-2521M24.13, ZC3HAV1, RP11-564C4.4, FO538757.2, RPL23AP15, GRIN2B,
OR8D2, OTUD6B, TRIM43, SPRTN, KLRK1, PGAM4P2, KIR3DP1, ZNF578, RP11-345P4.11, RNF168, MOGAT3, AKR1B1P6, BCRP6, KIR2DS4, CYP2A7P1, UBTFL11, TTTY25P, AC073055.2, RP11-536P16.4, NBPF7P, HMGN1P14, H2BW2, KCNT1, EMX2, RP11-90H3.1,
RBM20, RP1-290I10.2, OR2M7, STK31, ZSCAN22, CIMAP1D, PRELID3BP10, H2BC15, HMGN2P30, SPINK9, RRP1B, KIR3DL1, PAX6, RP11-4M23.4, AP000350.8, RPS24P16, RP11-344L13.1, RP3-476K8.4, SLX4IP, FECHP1, KCNE4, CT45A1, VCPIP1, LIN52, POTED,
AC010150.1, FAM133A, BCL10, DAW1, WFIKKN1, CABP4, SPATA4, AK4P5, TNPO1, KRT17P1, TRBV7-9, VSTM2B, IER3IP1, WTAP, RPGRIP1, RPL23AP24, BCRP7, RP11-414H17.2, RP11-536P16.8, MEIOC, PLD5, SHMT1P1, MGAT4EP, RP11-433P17.1, KRTAP10-3,
TEX11, RBPJP6, SENP5, GLDCP1, PRAMEF6, SPACA3, RP11-56P9.10, TMEM256, ARHGAP42P5, DCAF13, CYP2C59P, AC009237.10, RNF151, UNC93B2, AC092159.1, GPR85, DNMT3L, LYSMD4, AC008686.1, EGLN3, NUDT19P5, FGF23, TTL, THAP5, TMOD3

Transcription factor: RBPJ (recombination signal binding protein for immunoglobulin kappa J region)
